# positive regulation of meiotic nuclear division (GO:0045836)

Organism: Rattus norvegicus
Source: miEAA, GO Annotations indirect mature

microRNAs (1):
rno-miR-1-3p
